microRNA set: small molecule sensor activity (GO:0140299)
Species: Homo sapiens
Database: miEAA, GO Annotations indirect mature

microRNAs (3):
hsa-miR-100-5p, hsa-miR-193b-3p, hsa-miR-223-3p
